# mitochondrial outer membrane

Organism: Homo sapiens
Source: Gene Ontology annotations
Aspect: cellular component
Evidence codes: EXP inferred from experiment; IBA biological aspect of ancestor; IDA direct assay; IEA electronic annotation; IMP mutant phenotype; ISS sequence or structural similarity; NAS non-traceable author statement; TAS traceable author statement

The outer, i.e. cytoplasm-facing, lipid bilayer of the mitochondrial envelope.

Genes annotated directly (146):
- HADHB (hydroxyacyl-CoA dehydrogenase trifunctional multienzyme complex subunit beta): located in, IDA PMID:21527675; IEA
- MIGA2 (mitoguardin 2): located in, EXP PMID:26711011; IEA
- PLD6 (phospholipase D family member 6): is active in, IBA | located in, IDA PMID:17028579; IDA PMID:21397848; TAS; IEA
- MTFR1L (mitochondrial fission regulator 1 like): located in, EXP PMID:36367943; IEA
- SPIRE1 (spire type actin nucleation factor 1): located in, IDA PMID:26305500
- DNAJC11 (DnaJ heat shock protein family (Hsp40) member C11): located in, EXP PMID:25111180; IMP PMID:25111180; IEA
- FBXL4 (F-box and leucine rich repeat protein 4): is active in, IDA PMID:36896912 | located in, IEA
- MAOA (monoamine oxidase A): located in, TAS PMID:24252804; TAS; ISS; IEA
- STARD7 (StAR related lipid transfer domain containing 7): is active in, IDA PMID:28821867 | located in, IDA PMID:28821867; TAS; IEA
- PHB2 (prohibitin 2): located in, IDA PMID:17008324
- MARCHF5 (membrane associated ring-CH-type finger 5): is active in, IBA | located in, IDA PMID:16874301; IDA PMID:17606867; IEA
- TOMM5 (translocase of outer mitochondrial membrane 5): located in, NAS PMID:18331822; TAS; IEA
- MTCH2 (mitochondrial carrier 2): is active in, IDA PMID:36264797 | located in, IEA
- MGST3 (microsomal glutathione S-transferase 3): located in, IDA PMID:27184847; IEA
- ACACB (acetyl-CoA carboxylase beta): is active in, IEA | located in, TAS
- FUNDC1 (FUN14 domain containing 1): is active in, IBA | located in, IDA PMID:22267086; EXP PMID:27145933; EXP PMID:33978709; TAS; 1 more
- SLC44A1 (solute carrier family 44 member 1): located in, IDA PMID:19357133; TAS; IEA
- SYNJ2BP (synaptojanin 2 binding protein): located in, IDA PMID:32973005; IEA
- COX14 (cytochrome c oxidase assembly factor COX14): located in, IDA PMID:27184847; IEA
- DNM1L (dynamin 1L): located in, IDA PMID:21149567; IDA PMID:26122121; IDA PMID:27145208; EXP PMID:27145933; 3 more
- TOMM22 (translocase of outer mitochondrial membrane 22): located in, EXP PMID:10982837; NAS PMID:18331822; TAS; IEA
- SPATA18 (spermatogenesis associated 18): is active in, IBA | located in, IDA PMID:21264228; EXP PMID:22292033; IEA
- BAX (BCL2 associated X, apoptosis regulator): is active in, IBA | located in, EXP PMID:25609812; IDA PMID:29531808; TAS; IEA
- NME3 (NME/NM23 nucleoside diphosphate kinase 3): is active in, IDA PMID:37584589 | located in, IDA PMID:30587587; IEA
- PRNP (prion protein (Kanno blood group)): located in, IDA PMID:21478263; IEA
- MTX1 (metaxin 1): located in, NAS PMID:31387448; IEA
- ARMC10 (armadillo repeat containing 10): located in, EXP PMID:27184847; IEA
- MIEF1 (mitochondrial elongation factor 1): is active in, IBA | located in, IDA PMID:21508961; IDA PMID:21701560; IEA
- VDAC2 (voltage dependent anion channel 2): is active in, IBA | located in, EXP PMID:31015432; IDA PMID:7539795; TAS; IEA
- TRABD (TraB domain containing): is active in, IDA PMID:38843396 | located in, IDA PMID:40105103; IEA
- MYO19 (myosin XIX): located in, EXP PMID:19932026; EXP PMID:23568824; EXP PMID:25447992; EXP PMID:26659663; 3 more
- COASY (Coenzyme A synthase): is active in, IEA | located in, TAS
- SMIM26 (small integral membrane protein 26): located in, EXP PMID:33386847; IDA PMID:37009826; IDA PMID:41991342; IEA
- TSPO (translocator protein): is active in, IEA | located in, NAS PMID:8307574; TAS; IEA
- ANGEL1 (angel homolog 1): is active in, IDA PMID:36180430 | located in, IEA
- BNIP1 (BCL2 interacting protein 1): is active in, IDA PMID:23896122
- MSTO1 (misato mitochondrial distribution and morphology regulator 1): located in, IDA PMID:17349998; EXP PMID:28554942; IEA
- VPS13C (vacuolar protein sorting 13 homolog C): is active in, IBA | located in, IDA PMID:26942284; IEA
- UFL1 (UFM1 specific ligase 1): is active in, IDA PMID:20164180
- AGPAT4 (1-acylglycerol-3-phosphate O-acyltransferase 4): is active in, IBA; IEA
- RTN4IP1 (reticulon 4 interacting protein 1): located in, EXP PMID:12067236; IDA PMID:26593267; IEA
- RAF1 (Raf-1 proto-oncogene, serine/threonine kinase): located in, TAS PMID:8929532
- ATAD1 (ATPase family AAA domain containing 1): is active in, IBA | located in, IDA PMID:24843043; IEA
- VDAC1 (voltage dependent anion channel 1): is active in, IBA | located in, EXP PMID:10661876; IDA PMID:17008324; IDA PMID:25244949; EXP PMID:31015432; 4 more
- NIPSNAP2 (nipsnap homolog 2): located in, IDA PMID:26387735
- HK1 (hexokinase 1): located in, EXP PMID:1985912; EXP PMID:27374331; IEA
- GPAT2 (glycerol-3-phosphate acyltransferase 2, mitochondrial): located in, TAS; ISS; IEA
- MFF (mitochondrial fission factor): is active in, IBA | located in, EXP PMID:18353969; IDA PMID:21149567; EXP PMID:23921378; IEA
- SFXN2 (sideroflexin 2): located in, IDA PMID:30570704; IEA
- SPART (spartin): located in, IDA PMID:21559443
- FOXO3 (forkhead box O3): located in, IDA PMID:29445193; IEA
- MIGA1 (mitoguardin 1): located in, EXP PMID:26711011; IEA
- BNIP3L (BCL2 interacting protein 3 like): is active in, IBA | located in, IMP PMID:21264228; TAS; IEA
- RAB11FIP5 (RAB11 family interacting protein 5): located in, IDA PMID:11278501
- NLRX1 (NLR family member X1): located in, EXP PMID:18200010; EXP PMID:27393910; TAS; IEA
- USP30 (ubiquitin specific peptidase 30): located in, EXP PMID:18287522; IDA PMID:24896179; TAS; IEA
- SLC11A2 (solute carrier family 11 member 2): located in, EXP PMID:24448823; IEA
- VDAC3 (voltage dependent anion channel 3): is active in, IBA | located in, TAS PMID:9781040; TAS; IEA; ISS
- BCL2 (BCL2 apoptosis regulator): is active in, IDA PMID:21358617; IBA | located in, IDA PMID:8402648; IDA PMID:9027314; TAS; IEA
- MGARP (mitochondria localized glutamic acid rich protein): is active in, IBA | located in, ISS; IEA
- PLEC (plectin): is active in, IEA
- BOK (BCL2 family apoptosis regulator BOK): is active in, IBA | located in, EXP PMID:27076518; IEA
- MTOR (mechanistic target of rapamycin kinase): located in, EXP PMID:11930000; EXP PMID:14578359; IEA
- BAD (BCL2 associated agonist of cell death): located in, IDA PMID:20700721; TAS; IEA
- RHOT1 (ras homolog family member T1): is active in, IBA | located in, IDA PMID:12482879; IDA PMID:19528298; TAS; IEA
- TOMM34 (translocase of outer mitochondrial membrane 34): located in, IDA PMID:9324309; IEA
- GDAP1 (ganglioside induced differentiation associated protein 1): is active in, IBA | located in, IDA PMID:15772096; EXP PMID:16172208; EXP PMID:16857173; IEA
- QTRT1 (queuine tRNA-ribosyltransferase catalytic subunit 1): located in, NAS PMID:19414587; TAS; IEA
- PDE2A (phosphodiesterase 2A): is active in, IBA | located in, IDA PMID:28463107; IEA
- AMBRA1 (autophagy and beclin 1 regulator 1): located in, NAS PMID:25215947
- TOMM6 (translocase of outer mitochondrial membrane 6): located in, NAS PMID:18331822; TAS; IEA
- STAR (steroidogenic acute regulatory protein): is active in, EXP PMID:12530629; EXP (part of gonad) PMID:17433772 | located in, IDA PMID:12530629; IEA
- MFN1 (mitofusin 1): is active in, IBA | located in, IDA PMID:12759376; TAS; IEA
- ZNFX1 (zinc finger NFX1-type containing 1): is active in, ISS; IEA | located in, ISS; IEA
- EXD2 (exonuclease 3'-5' domain containing 2): located in, IDA PMID:29599527; IDA PMID:31127291; IEA
- QTRT2 (queuine tRNA-ribosyltransferase accessory subunit 2): located in, NAS PMID:19414587; TAS; IEA
- TOMM70 (translocase of outer mitochondrial membrane 70): is active in, IBA | located in, NAS PMID:18331822; EXP PMID:20628368; EXP PMID:25609812; EXP PMID:33723040; 2 more
- LETMD1 (LETM1 domain containing 1): located in, EXP PMID:17943721; EXP PMID:18045496; IEA
- DAO (D-amino acid oxidase): colocalizes with, IDA PMID:21679769
- RNF185 (ring finger protein 185): located in, EXP PMID:21931693; IEA
- FIS1 (fission, mitochondrial 1): is active in, IBA | located in, EXP PMID:12783892; EXP PMID:14623186; IDA PMID:14996942; EXP PMID:16107562; 2 more
- MYOC (myocilin): located in, IDA PMID:17516541; IEA
- NME4 (NME/NM23 nucleoside diphosphate kinase 4): located in, IDA PMID:10799505; IEA
- TOMM40 (translocase of outer mitochondrial membrane 40): located in, EXP PMID:15644312; NAS PMID:18331822; EXP PMID:31206022; TAS; 1 more
- UBB (ubiquitin B): located in, EXP PMID:24751536; TAS; IEA
- HAX1 (HCLS1 associated protein X-1): located in, IDA PMID:17008324
- RHOT2 (ras homolog family member T2): is active in, IBA | located in, IDA PMID:12482879; IDA PMID:19528298; TAS; IEA
- SLC44A2 (solute carrier family 44 member 2 (CTL2 blood group)): located in, IDA PMID:33789160; TAS; IEA
- CCDC127 (coiled-coil domain containing 127): located in, IDA PMID:37864924; IEA
- UBC (ubiquitin C): located in, EXP PMID:24751536; TAS; IEA
- FATE1 (fetal and adult testis expressed 1): is active in, IBA | located in, IDA PMID:12865919; EXP PMID:27402544; IEA
- OPA1 (OPA1 mitochondrial dynamin like GTPase): located in, IDA PMID:12504110
- CHDH (choline dehydrogenase): located in, IDA PMID:25483962; IEA
- SAMM50 (SAMM50 sorting and assembly machinery component): located in, IDA PMID:15644312; NAS PMID:31387448; IEA
- GPAM (glycerol-3-phosphate acyltransferase, mitochondrial): is active in, IEA | located in, TAS; IEA
- MUL1 (mitochondrial E3 ubiquitin protein ligase 1): located in, IDA PMID:18207745; IDA PMID:18213395; EXP PMID:18591963; EXP PMID:21597459; 2 more
- RMDN3 (regulator of microtubule dynamics 3): located in, EXP PMID:16820967; EXP PMID:17361080; IDA PMID:22131369; EXP PMID:29858488; 1 more
- RSAD2 (radical S-adenosyl methionine domain containing 2): located in, IDA PMID:21527675; IEA
- VPS13A (vacuolar protein sorting 13 homolog A): is active in, IBA | located in, EXP PMID:30093493; EXP PMID:30709847; IDA PMID:30741634; IEA
- PINK1 (PTEN induced kinase 1): located in, EXP PMID:15087508; EXP PMID:16672980; IDA PMID:18687899; EXP PMID:18957282; 8 more
- MIMS2 (mitochondrial inner membrane structural 2): located in, IDA PMID:26968549; IDA PMID:28594398
- FUNDC2 (FUN14 domain containing 2): is active in, IBA | located in, EXP PMID:29786068; IEA
- SNN (stannin): located in, EXP PMID:15269288; IEA
- CPT1A (carnitine palmitoyltransferase 1A): located in, EXP PMID:11350182; IMP PMID:14517221; TAS; ISS; 1 more
- ARMC1 (armadillo repeat containing 1): located in, EXP PMID:31644573; IEA
- BID (BH3 interacting domain death agonist): located in, IDA PMID:29531808; TAS; IEA
- TIGAR (TP53 induced glycolysis regulatory phosphatase): located in, IDA PMID:23185017
- MOAP1 (modulator of apoptosis 1): located in, IDA PMID:16199525; IEA
- VAT1 (vesicle amine transport 1): is active in, ISS; IBA; IEA | located in, IEA
- PRKN (parkin RBR E3 ubiquitin protein ligase): is active in, IDA PMID:18957282 | located in, ISS; IEA
- CYB5B (cytochrome b5 type B): is active in, IBA | located in, TAS; ISS; IEA
- MAOB (monoamine oxidase B): located in, TAS PMID:24252804; TAS; IEA
- PTRH2 (peptidyl-tRNA hydrolase 2): located in, IDA PMID:27184847; IEA
- PPTC7 (protein phosphatase targeting COQ7): is active in, IDA PMID:38992176
- ACSL4 (acyl-CoA synthetase long chain family member 4): is active in, IDA PMID:38720107 | located in, TAS; IEA
- TRIM14 (tripartite motif containing 14): located in, EXP PMID:24379373; EXP PMID:28476934; EXP PMID:29053956; IEA
- CISD1 (CDGSH iron sulfur domain 1): is active in, IBA | located in, EXP PMID:17766439; EXP PMID:17905743; IEA
- CISD2 (CDGSH iron sulfur domain 2): is active in, IBA | located in, ISS; IEA
- NEU4 (neuraminidase 4): located in, EXP PMID:15847605; IDA PMID:15847605; EXP PMID:19797320; IEA
- AIFM2 (AIF family member 2, ferroptosis suppressor): located in, IDA PMID:11980907; TAS
- MLXIP (MLX interacting protein): located in, EXP PMID:12446771; EXP PMID:16782875; IEA
- STING1 (stimulator of interferon response cGAMP interactor 1): located in, EXP PMID:18724357; IDA PMID:18818105; EXP PMID:19285439; EXP PMID:19433799; 2 more
- RAB32 (RAB32, member RAS oncogene family): located in, IDA PMID:23084991; IEA
- SLC25A46 (solute carrier family 25 member 46): is active in, IBA | located in, IDA PMID:26168012; IMP PMID:27543974; IEA | part of, IMP PMID:27390132
- BAK1 (BCL2 antagonist/killer 1): is active in, IDA PMID:22006182; IBA | located in, IDA PMID:29531808; IDA PMID:32929280; TAS; ISS; 1 more
- MAPKAP1 (MAPK associated protein 1): is active in, IDA PMID:28143890 | located in, IEA
- MFN2 (mitofusin 2): is active in, IBA | located in, EXP PMID:12499352; EXP PMID:23620051; EXP PMID:26214738; TAS; 2 more
- HK2 (hexokinase 2): located in, IDA PMID:18350175; NAS PMID:7622509; IEA
- MAVS (mitochondrial antiviral signaling protein): is active in, IDA PMID:16127453; IDA PMID:26314863 | located in, EXP PMID:16125763; IDA PMID:18818105; TAS; IEA
- ABCB6 (ATP binding cassette subfamily B member 6 (LAN blood group)): located in, IDA PMID:17006453; IDA PMID:17661442; TAS
- MCL1 (MCL1 apoptosis regulator, BCL2 family member): is active in, IBA | located in, TAS PMID:10837489
- BCL2L1 (BCL2 like 1): is active in, IBA | located in, NAS PMID:12667443; IDA PMID:19767770; TAS; IEA
- TRAF3IP3 (TRAF3 interacting protein 3): is active in, IDA PMID:31390091 | located in, IEA
- PIGBOS1 (PIGB opposite strand 1): located in, IDA PMID:31653868; IEA
- TOMM20 (translocase of outer mitochondrial membrane 20): located in, NAS PMID:18331822; EXP PMID:20628368; EXP PMID:25764979; IDA PMID:25997101; 3 more
- LRRK2 (leucine rich repeat kinase 2): located in, EXP PMID:16269541; EXP PMID:16321986; EXP PMID:17120249; EXP PMID:29212815; 2 more
- KMO (kynurenine 3-monooxygenase): is active in, IBA | located in, EXP PMID:9237672; TAS; IEA; ISS PMID:10672018
- ATF2 (activating transcription factor 2): located in, IDA PMID:22304920; IEA
- GPR35 (G protein-coupled receptor 35): located in, EXP PMID:35926043; IEA
- PLA2G2A (phospholipase A2 group IIA): located in, EXP PMID:25082876; IEA
- DELE1 (DAP3 binding cell death enhancer 1): is active in, IDA PMID:37327776 | located in, IEA
- DMPK (DM1 protein kinase): located in, IDA PMID:15684391; IEA
- MIEF2 (mitochondrial elongation factor 2): is active in, IBA | located in, IDA PMID:21508961; IEA
- TOMM7 (translocase of outer mitochondrial membrane 7): located in, NAS PMID:18331822; TAS; IEA
- BNIP3 (BCL2 interacting protein 3): is active in, IDA PMID:22505714; IBA | located in, IDA PMID:10891486; IDA PMID:22292033; IEA
- MTX2 (metaxin 2): located in, TAS PMID:10381257; NAS PMID:31387448; IEA

Genes annotated directly: located in, ISS; IEA (17):
- STMP1 (short transmembrane mitochondrial protein 1)
- SPATA19 (spermatogenesis associated 19)
- PGRMC1 (progesterone receptor membrane component 1)
- GK2 (glycerol kinase 2)
- C11orf65 (chromosome 11 open reading frame 65)
- SOX10 (SRY-box transcription factor 10)
- SLC25A47 (solute carrier family 25 member 47)
- SLC8A3 (solute carrier family 8 member A3)
- MGST1 (microsomal glutathione S-transferase 1)
- PPP2R2B (protein phosphatase 2 regulatory subunit Bbeta)
- ARMCX6 (armadillo repeat containing X-linked 6)
- MISFA (mitochondrial sheath formation associated)
- ARMCX3 (armadillo repeat containing X-linked 3)
- ARMCX1 (armadillo repeat containing X-linked 1)
- ARMC12 (armadillo repeat containing 12)
- AKAP1 (A-kinase anchoring protein 1)
- ARMCX2 (armadillo repeat containing X-linked 2)

Genes annotated directly: located in, IEA (28):
A0ABJ7H8I7 ACSL5 ACSL6 ASS1 BRI3BP CNR1 DMD EPHA4 GK GK3 MT3 MTCH1 MTX3 PGR PI4KB PPP1CC PPP1R15A RPS6KB1 SARM1 SERAC1 SH3GLB1 SNCA TAFAZZIN THG1L TOMM20L
TOMM40L VAMP1 WASF1

Genes annotated directly: located in, TAS (26):
- AGK (acylglycerol kinase)
- AGPAT5 (1-acylglycerol-3-phosphate O-acyltransferase 5)
- BBC3 (BCL2 binding component 3)
- BCL2L11 (BCL2 like 11)
- BMF (Bcl2 modifying factor)
- BPHL (biphenyl hydrolase like)
- CASP8 (caspase 8)
- CYB5A (cytochrome b5 type A)
- CYP27B1 (cytochrome P450 family 27 subfamily B member 1)
- DCAKD (dephospho-CoA kinase domain containing)
- HINT2 (histidine triad nucleotide binding protein 2)
- HMOX1 (heme oxygenase 1)
- IFI27 (interferon alpha inducible protein 27)
- IFI6 (interferon alpha inducible protein 6)
- KRAS (KRas proto-oncogene, GTPase)
- MTERF3 (mitochondrial transcription termination factor 3)
- PMAIP1 (phorbol-12-myristate-13-acetate-induced protein 1)
- RAC2 (Rac family small GTPase 2)
- RHOD (ras homolog family member D)
- RPS27A (ribosomal protein S27a)
- SEPTIN4 (septin 4)
- SLC22A4 (solute carrier family 22 member 4)
- SLC29A3 (solute carrier family 29 member 3)
- TUFM (Tu translation elongation factor, mitochondrial)
- UBA52 (ubiquitin A-52 residue ribosomal protein fusion product 1)
- ULK1 (unc-51 like autophagy activating kinase 1)

Genes annotated directly: located in, TAS; IEA (7):
- MTARC2 (mitochondrial amidoxime reducing component 2)
- ACSL1 (acyl-CoA synthetase long chain family member 1)
- PGAM5 (PGAM family member 5, mitochondrial serine/threonine protein phosphatase)
- CYB5R3 (cytochrome b5 reductase 3)
- MTARC1 (mitochondrial amidoxime reducing component 1)
- ACSL3 (acyl-CoA synthetase long chain family member 3)
- CPT1B (carnitine palmitoyltransferase 1B)

Genes annotated directly: is active in, IBA (6):
BCL2A1, VPS13D, BCL2L2, BCL2L10, TSPO2, LPIN1

Complexes and other annotated entities (4):
- TOM40 mitochondrial outer membrane translocase complex: located in, NAS PMID:18331822
- SAM mitochondrial sorting and assembly machinery complex: located in, NAS PMID:31387448
- BAK1 oligomer: located in, IDA PMID:32929280
- tRNA-guanine transglycosylase complex: located in, NAS PMID:19414587

Further genes annotated to more specific terms (13):
BECN1, MICOS10, GRK2, APOO, HSPA9, CHCHD6, MICOS13, APOOL, HK3, CHCHD3, GCK, IMMT, HKDC1

Identifier: GO:0005741
Synonyms: mitochondrion outer membrane; outer mitochondrial membrane; outer mitochondrion membrane
Parent terms: is a mitochondrial membrane; is a organelle outer membrane
Child terms with annotated genes: cytoplasmic side of mitochondrial outer membrane (10); outer mitochondrial membrane protein complex (24)
